conotruncal defect
Homo sapiens, Harmonizome dataset GWASdb SNP-Phenotype Associations

A congenital malformation of the outflow tract of the heart. Conotruncal defects are thought to result from a disturbance of the outflow tract of the embryonic heart, and comprise truncus arteriosus, tetralogy of Fallot, interrupted aortic arch, transposition of the great arteries, and double outlet right ventricle. (Human Phenotype Ontology, HP_0001710)

Link: http://jjwanglab.org/gwasdb/gwasdb2/gwasdb2/go_trait/HP:0001710
Set type: phenotype
Association: gene-phenotype associations by manual GWAS curation
Measurement: genetic association by data aggregation from genome-wide association and other genetic association studies

Genes (11):
HECTD4, GPC5, NAA25, PTPN11, ATXN2, SH2B3, NRP1, RARRES1, FMN1, B4GALT1, ZNF532
